Gene list: epha7
Organism: Homo sapiens
Source: Harmonizome dataset GeneRIF Biological Term Annotations
Set type: biological term
Association: gene-biological term associations from literature-supported statements describing functions of genes
Measurement: association by literature curation
EPH receptor A7. This gene belongs to the ephrin receptor subfamily of the protein-tyrosine kinase family. EPH and EPH-related receptors have been implicated in mediating developmental events, particularly in the nervous system. Receptors in the EPH subfamily typically have a single kinase domain and an extracellular region containing a Cys-rich domain and 2 fibronectin type III repeats. The ephrin receptors are divided into 2 groups based on the similarity of their extracellular domain sequences and their affinities for binding ephrin-A and ephrin-B ligands. Increased expression of this gene is associated with multiple forms of carcinoma. Alternative splicing results in multiple transcript variants. [provided by RefSeq, Dec 2013] (NCBI Entrez Gene Database, 2045)

Genes (7):
EPHA5, EPHA2, EPHB6, MTDH, EPHB4, EPHA4, EPHA7
